# fin vasculature

Organism: Danio rerio
Source: Alliance of Genome Resources curated wild-type expression
Aspect: zebrafish anatomy

Is an interconnected tubular multi-tissue structure that contains fluid that is actively transported around the fin.

Genes expressed here (1):
- erg (ETS transcription factor ERG): (Pharyngula:High-pec, RNA in situ) PMID:19027849

Further genes annotated to more specific terms (6):
aqp8a.1 notch3 aqp1a.1 ahr2 ren fli1

Identifier: ZFA:0005095
Parent terms: is a vasculature; part of fin
Child terms with annotated genes: pectoral fin vasculature (5); caudal fin vasculature (1); fin blood vessel (6)
